Organism: Danio rerio
Source: ZFIN single-gene phenotypes, by affected structure or process
Aspect: biological process

Genes whose perturbation gives this phenotype (1):
- cldn5a (claudin 5a): (disrupted) lri500Tg; s896Tg + MO2-cldn5a ZDB-PUB-100730-3

Phenotype: establishment of endothelial barrier
The establishment of a barrier between endothelial cell layers, such as those in the brain, lung or intestine, to exert specific and selective control over the passage of water and solutes, thus allowing formation and maintenance of compartments that differ in fluid and solute composition.
Identifier: GO:0061028
Parent terms: is a endothelial cell development
